Gene list: PMC7893038-41598 2021 83450 MOESM2 ESM.xlsx-SBP Baseline AA-GENE TEAD1
Species: Homo sapiens
Database: Enrichr library Rummagene transcription factors
Study: PMC7893038
Set type: gene sets mined from supplementary tables of open-access papers
Resource: https://rummagene.com/

Genes (17):
ADRB1, APOLD1, CLEC16A, DGKB, HRCT1, INPP5A, JCAD, KDM4B, MRPL20, OR4A15, PRR16, PYY, PYY3, SZT2, TRANK1, WDR7, ZEB2
